GOCC_SMALL_NUCLEAR_RIBONUCLEOPROTEIN_COMPLEX
Homo sapiens, MSigDB 2026.2.Hs, GO cellular component

small nuclear ribonucleoprotein complex

Exact source: GO:0030532

Members (88):
AAR2, ARFGEF1, BUD13, CD2BP2, CENATAC, DDX23, DDX39B, DDX46, EFTUD2, GEMIN4, HEXIM1, HTATSF1, LARP7, LSM10, LSM11, LSM2, LSM3, LSM4, LSM5, LSM6, LSM7, LSM8, LUC7L, LUC7L2, LUC7L3,
MEPCE, PDCD7, PHF5A, PPIH, PRPF18, PRPF3, PRPF31, PRPF39, PRPF4, PRPF40A, PRPF40B, PRPF6, PRPF8, RBM42, RBMX2, RN7SK, RNPC3, SART1, SART3, SF3A1, SF3A2, SF3A3, SF3B1, SF3B2, SF3B3,
SF3B4, SF3B5, SF3B6, SLU7, SNIP1, SNRNP200, SNRNP25, SNRNP27, SNRNP35, SNRNP40, SNRNP48, SNRNP70, SNRPA, SNRPA1, SNRPB, SNRPB2, SNRPC, SNRPD1, SNRPD2, SNRPD3, SNRPE, SNRPF, SNRPG, SNRPGP15, SNRPN,
SNU13, TAF12-DT, TGS1, TSSC4, TXNL4A, TXNL4B, U2SURP, USP39, WEE2-AS1, ZCRB1, ZMAT2, ZMAT5, ZRSR2
